disorder of sexual development
Xenopus tropicalis, Alliance of Genome Resources disease annotations

A gonadal disease that is characterized by atypical development of chromosomal, gonadal, or anatomic sex.

Identifier: DOID:1923
Synonyms: ambiguous genitalia; disorder of sexual differentiation; Disorders of Sex Development; disorders of sexual development; genital ambiguities; Genital Ambiguity
Parent terms: is a gonadal disease; is a Urogenital Abnormalities
Child terms with annotated genes: Mullerian aplasia and hyperandrogenism (1); methemoglobinemia and ambiguous genitalia (1); cryptorchidism (22); hyperandrogenism (6); gynecomastia (8); gonadal dysgenesis (48); pseudohermaphroditism (8); androgen insensitivity syndrome (3); Adrenogenital Syndrome (15); Sex Chromosome Disorders of Sex Development (2); 46, XY Disorders of Sex Development (39); 46, XX Disorders of Sex Development (19)
Evidence codes: IEA electronic annotation

Associated genes (3):
- hsd17b3 (hydroxysteroid (17-beta) dehydrogenase 3): implicated via orthology, IEA based on HSD17B3 (Hsa)
- cyp19a1 (cytochrome P450 family 19 subfamily A member 1): implicated via orthology, IEA based on cyp19a1a (Dre)
- amh (anti-Mullerian hormone): implicated via orthology, IEA based on AMH (Hsa)

Further genes annotated to more specific terms (101):
- alx4 (ALX homeobox 4)
- kat7 (lysine acetyltransferase 7)
- psmc3ip (PSMC3 interacting protein)
- nr0b1 (nuclear receptor subfamily 0 group B member 1)
- hsdl1 (hydroxysteroid dehydrogenase like 1)
- zfpm2 (zinc finger protein, FOG family member 2)
- cyp21a2 (cytochrome P450 family 21 subfamily A member 2, gene 1)
- alpl (alkaline phosphatase, liver/bone/kidney)
- LOC100494522 (aldo-keto reductase family 1 member C1 homolog)
- lhcgr (luteinizing hormone/choriogonadotropin receptor)
- nr2f2 (nuclear receptor subfamily 2 group F member 2)
- kdm5a (lysine demethylase 5A)
- h6pd (hexose-6-phosphate dehydrogenase (glucose 1-dehydrogenase))
- prok2 (prokineticin 2)
- il6st (interleukin 6 cytokine family signal transducer)
- htra2 (htra serine peptidase 2)
- twnk (twinkle mtDNA helicase)
- pomc (proopiomelanocortin)
- igf1r (insulin like growth factor 1 receptor)
- LOC101733893 (prostaglandin-E(2) 9-reductase-like)
- nsmf (NMDA receptor synaptonuclear signaling and neuronal migration factor)
- bmp15 (bone morphogenetic protein 15)
- hoxd13 (homeobox D13)
- hars2 (histidyl-tRNA synthetase 2)
- rxfp2 (relaxin family peptide receptor 2)
- spidr (scaffold protein involved in DNA repair)
- stard8 (StAR related lipid transfer domain containing 8)
- cyp11b1 (cytochrome P450 family 11 subfamily B member 1)
- fancl (FA complementation group L)
- akr1c4 (aldo-keto reductase family 1, member C4)
- LOC734139 (novel aldo-keto reductase family 1 c (akr1c) protein)
- las1l (LAS1-like, ribosome biogenesis factor)
- ngf (nerve growth factor)
- vdr (vitamin D receptor)
- esr2 (estrogen receptor 2)
- pole (polymerase (DNA directed), epsilon, catalytic subunit)
- ren (renin)
- mcm9 (minichromosome maintenance 9 homologous recombination repair factor)
- igf1 (insulin like growth factor 1)
- zswim7 (zinc finger, SWIM-type containing 7)
- dap3 (death associated protein 3)
- sox9 (SRY-box 9)
- adamts16 (ADAM metallopeptidase with thrombospondin type 1 motif 16)
- stard13 (StAR related lipid transfer domain containing 13)
- fas (Fas cell surface death receptor)
- akr1c3 (aldo-keto reductase family 1, member C3)
- hsd11b1 (hydroxysteroid (11-beta) dehydrogenase 1)
- sox10 (SRY-box 10)
- syne2 (spectrin repeat containing, nuclear envelope 2)
- LOC100490096 (rho GTPase-activating protein 7)
- fgfr1 (fibroblast growth factor receptor 1)
- pax6 (paired box 6)
- lars2 (leucyl-tRNA synthetase 2)
- ar (androgen receptor)
- LOC116409681 (aldo-keto reductase family 1 member C15-like)
- cyp17a1 (cytochrome P450 family 17 subfamily A member 1)
- map3k1 (mitogen-activated protein kinase kinase kinase 1)
- lmna (lamin A/C)
- colec11 (collectin subfamily member 11)
- hsf1 (heat shock transcription factor 1)
- esr1 (estrogen receptor 1)
- gfer (growth factor, augmenter of liver regeneration)
- wdr11 (WD repeat domain 11)
- pparg (peroxisome proliferator activated receptor gamma)
- gata4 (GATA binding protein 4)
- por (P450 (cytochrome) oxidoreductase)
- star (steroidogenic acute regulatory protein)
- hsd17b12 (hydroxysteroid (17-beta) dehydrogenase 12)
- wt1 (WT1 transcription factor)
- akr1c2 (aldo-keto reductase family 1, member C2)
- nr5a1 (nuclear receptor subfamily 5 group A member 1)
- dlc1 (DLC1 Rho GTPase activating protein)
- XB5863530 (estradiol 17-beta-dehydrogenase 12-B-like)
- alpi (alkaline phosphatase, intestinal, gene 1)
- hrob (homologous recombination factor with OB-fold)
- dhh (desert hedgehog)
- sts (steroid sulfatase)
- wnt4 (Wnt family member 4)
- casp3.2 (caspase 3, gene 2)
- dhx37 (DEAH-box helicase 37)
- hdac8 (histone deacetylase 8)
- prokr1 (prokineticin receptor 1)
- cyp11a1 (cytochrome P450 family 11 subfamily A member 1)
- cyb5a (cytochrome b5 type A (microsomal))
- hars1 (histidyl-tRNA synthetase 1)
- nup107 (nucleoporin 107kDa)
- LOC116406435 (aldo-keto reductase family 1 member C15-like)
- XB5895996 (provisional ortholog of carbonyl reductase 1)
- cbx2 (chromobox 2)
- anxa5 (annexin A5)
- hsd17b4 (hydroxysteroid (17-beta) dehydrogenase 4)
- anos1 (anosmin 1)
- alpi.2 (alkaline phosphatase, intestinal, gene 2)
- hhat (hedgehog acyltransferase)
- clpp (caseinolytic mitochondrial matrix peptidase proteolytic subunit)
- fkbp4 (FKBP prolyl isomerase 4)
- tspyl2 (TSPY-like 2)
- eral1 (Era-like 12S mitochondrial rRNA chaperone 1)
- amhr2 (anti-Mullerian hormone receptor type II)
- igfals (insulin like growth factor binding protein acid labile subunit)
- mrps22 (mitochondrial ribosomal protein S22)
